# peptide antigen assembly with MHC class II protein complex

Organism: Canis lupus familiaris
Source: Gene Ontology annotations
Aspect: biological process
Evidence codes: IBA biological aspect of ancestor; IEA electronic annotation

The binding of a peptide to the antigen binding groove of an MHC class II protein complex.

Genes annotated directly (2):
- HLA-DMB: involved in, IBA; IEA
- HLA-DMA: involved in, IBA; IEA

Genes annotated directly: involved in, IBA (12):
A0A8I3P4A1, A0A8I3P6S7, A0A8I3PB96, A0A8I3PTF6, A0A8I3Q620, A0A8I3QCF9, A0A8I3QZI7, B2M, DLA-DQA1, DLA-DRB1, HLA-DOA, HLA-DQB2

Identifier: GO:0002503
Parent terms: is a peptide antigen assembly with MHC protein complex; part of MHC class II protein complex assembly; part of antigen processing and presentation of peptide antigen via MHC class II
